Organism: Saccharomyces cerevisiae S288C
Source: Gene Ontology annotations
Aspect: molecular function
Evidence codes: IBA biological aspect of ancestor; IDA direct assay; IEA electronic annotation

Genes annotated directly (1):
- HAM1 (nucleoside triphosphate pyrophosphohydrolase HAM1): enables, IDA PMID:17899088; IDA PMID:22531138; IEA; IBA

GO term: ITP diphosphatase activity
Catalysis of the reaction: ITP + H2O = IMP + H+ + diphosphate.
Identifier: GO:0036220
Synonyms: inosine-5'-triphosphate pyrophosphohydrolase activity; ITP pyrophosphatase activity
Parent terms: is a nucleoside triphosphate diphosphatase activity
